Organism: Aspergillus nidulans FGSC A4
Source: Gene Ontology annotations
Aspect: molecular function
Evidence codes: IEA electronic annotation

Genes annotated directly (1):
- gcnE: enables, IEA

GO term: histone H3K9 acetyltransferase activity
Catalysis of the reaction: acetyl-CoA + histone H3 L-lysine (position 9) = CoA + histone H3 N6-acetyl-L-lysine (position 9).
Identifier: GO:0043992
Synonyms: histone acetylase activity (H3-K9 specific); histone acetyltransferase activity (H3-K9 specific); histone H3-K9 acetyltransferase activity; histone lysine N-acetyltransferase activity (H3-K9 specific)
Parent terms: is a histone H3 acetyltransferase activity
